inositol-1,3,4-trisphosphate 5-kinase activity
Gallus gallus, Gene Ontology annotations

Catalysis of the reaction: 1D-myo-inositol 1,3,4-trisphosphate + ATP = 1D-myo-inositol 1,3,4,5-tetrakisphosphate + ADP + H+.

Identifier: GO:0052726
Synonyms: inositol 1,3,4-trisphosphate 5-kinase activity
Parent terms: is a inositol trisphosphate kinase activity
Aspect: molecular function
Evidence codes: IBA biological aspect of ancestor; IEA electronic annotation; ISS sequence or structural similarity

Genes annotated directly (1):
- ITPK1 (inositol-tetrakisphosphate 1-kinase): enables, IEA; IBA; ISS
